Organism: Homo sapiens
Source: Harmonizome dataset Pathway Commons Protein-Protein Interactions
Set type: interacting protein
Association: protein-protein associations from low-throughput or high-throughput protein-protein interaction data
Measurement: association by data aggregation

Genes (22):
- FGFR1 (fibroblast growth factor receptor 1)
- GRK1 (G protein-coupled receptor kinase 1)
- GRK2 (G protein-coupled receptor kinase 2)
- GRK3 (G protein-coupled receptor kinase 3)
- GRK4 (G protein-coupled receptor kinase 4)
- GRK5 (G protein-coupled receptor kinase 5)
- GRK6 (G protein-coupled receptor kinase 6)
- GRK7 (G protein-coupled receptor kinase 7)
- GSTK1 (glutathione S-transferase kappa 1)
- HTR1A (5-hydroxytryptamine receptor 1A)
- HTR1D (5-hydroxytryptamine receptor 1D)
- MDFI (MyoD family inhibitor)
- MYC (MYC proto-oncogene, bHLH transcription factor)
- NME2 (NME/NM23 nucleoside diphosphate kinase 2)
- SNAP23 (synaptosome associated protein 23)
- SNAP25 (synaptosome associated protein 25)
- SNAP29 (synaptosome associated protein 29)
- STX3 (syntaxin 3)
- VAMP1 (vesicle associated membrane protein 1)
- VAMP2 (vesicle associated membrane protein 2)
- VAMP3 (vesicle associated membrane protein 3)
- VAMP8 (vesicle associated membrane protein 8)

Set: HTR1B
5-hydroxytryptamine (serotonin) receptor 1B, G protein-coupled. The neurotransmitter serotonin (5-hydroxytryptamine; 5-HT) exerts a wide variety of physiologic functions through a multiplicity of receptors and may be involved in human neuropsychiatric disorders such as anxiety, depression, or migraine. These receptors consist of several main groups subdivided into several distinct subtypes on the basis of their pharmacologic characteristics, coupling to intracellular second messengers, and distribution within the nervous system (Zifa and Fillion, 1992 [PubMed 1359584]). The serotonergic receptors belong to the multigene family of receptors coupled to guanine nucleotide-binding proteins.[supplied by OMIM, Oct 2009] (NCBI Entrez Gene Database, 3351)
Link: http://www.ncbi.nlm.nih.gov/gene/3351
